cel-miR-244
Caenorhabditis elegans, TargetScan Worm 6.2

Method: predicted from conserved seed matches in 3' UTRs; 8mer sites are usually the strongest, then 7mer-m8 and 7mer-A1

Predicted targets with a conserved site (65):
- adt-1 (A disintegrin and metalloproteinase with thrombospondin motifs adt-1;Peptidase M12B domain-containing protein)
- alr-1 (Homeobox ARX homolog alr-1)
- arrd-25 (Arrestin C-terminal-like domain-containing protein)
- C01B10.11 (DUF7596 domain-containing protein)
- C05D12.7 (uncharacterized protein)
- C10G11.6 (Verprolin-like)
- C11E4.6 (ANK_REP_REGION domain-containing protein)
- C15C8.7 (uncharacterized protein)
- C36B7.6 (Cleft lip and palate transmembrane protein 1 homolog)
- C48B6.10 (Small integral membrane protein 15)
- catp-8 (putative manganese-transporting ATPase catp-8)
- cec-1 (Chromo domain-containing protein cec-1)
- csnk-1 (Casein kinase I gamma)
- ddr-1 (Discoidin domain-containing receptor A)
- dep-1 (Receptor-type tyrosine-protein phosphatase dep-1)
- dnj-1 (DnaJ homolog subfamily B member 1)
- dnj-20 (DnaJ homolog dnj-20)
- ets-4 (Transcription factor ets-4)
- exc-7 (RRM domain-containing protein)
- F26A10.2 (C2H2-type domain-containing protein)
- F30H5.3 (BPTI/Kunitz inhibitor domain-containing protein)
- F38H4.3 (BMERB domain-containing protein)
- F56H11.2 (DUF202 domain-containing protein;uncharacterized protein)
- F58H1.5 (Conserved plasma membrane protein)
- F59C12.3 (Angiomotin_C domain-containing protein)
- gap-2 (Ras GTPase-activating protein gap-2)
- gcy-31 (Soluble guanylate cyclase gcy-31;guanylate cyclase)
- gly-10 (Putative polypeptide N-acetylgalactosaminyltransferase 10;polypeptide N-acetylgalactosaminyltransferase)
- gly-7 (Polypeptide N-acetylgalactosaminyltransferase;Protein-UDP acetylgalactosaminyltransferase 7;putative N-acetylgalactosaminyltransferase 7)
- hbl-1 (C2H2-type domain-containing protein;Hunchback-like protein)
- hsd-3 (3-beta hydroxysteroid dehydrogenase/isomerase domain-containing protein)
- hyl-2 (Ceramide synthase hyl-2)
- ifbp-1 (Interferon regulatory factor 2-binding protein 1 & 2 zinc finger domain-containing protein;Interferon regulatory factor 2-binding protein 1/2-like C3HC4 zinc finger domain-containing protein)
- ing-3 (Inhibitor of growth protein)
- jamp-1 (JNK1/MAPK8-associated membrane protein homolog)
- K07F5.15 (Leydig cell tumor 10 kDa protein homolog)
- lin-45 (Raf homolog serine/threonine-protein kinase)
- lpr-5 (Lipocalin domain-containing protein)
- nep-21 (Neprilysin-2;Neprilysin-21)
- nhr-23 (Nuclear hormone receptor family member nhr-23)
- nlp-6 (Neuropeptide-Like Protein)
- olrn-1 (G_PROTEIN_RECEP_F1_2 domain-containing protein)
- ostb-1 (Dolichyl-diphosphooligosaccharide--protein glycosyltransferase 48 kDa subunit)
- patr-1 (Protein PAT1 homolog 1)
- phosphatase
- pop-1 (Protein pop-1)
- pqn-41 (Polyglutamine-repeat protein pqn-41)
- prx-14 (Peroxisomal membrane protein PEX14)
- rfip-2 (FIP-RBD domain-containing protein)
- rom-4 (Peptidase S54 rhomboid domain-containing protein;Rhomboid-like protein)
- sec-24.2 (uncharacterized protein)
- sel-11 (E3 ubiquitin-protein ligase hrd-1)
- set-4 (Histone-lysine N-methyltransferase Suv4-20)
- slc-17.2 (putative transporter slc-17.2)
- stc-1 (Heat shock 70 kDa protein 13)
- stt-3 (Dolichyl-diphosphooligosaccharide--protein glycosyltransferase subunit stt-3)
- swan-1 (WD_REPEATS_REGION domain-containing protein)
- T05H4.11 (DUF4706 domain-containing protein)
- T14B1.1 (DUF4116 domain-containing protein)
- tag-335 (Mannose-1-phosphate guanylyltransferase catalytic subunit beta)
- unc-70 (Spectrin beta chain)
- valv-1 (Cysteine-rich protein 1)
- vps-53 (Vacuolar protein sorting-associated protein 53 homolog)
- ZC443.3 (Glutamic acid-rich protein-like)
- ZK686.3 (putative dolichyl-diphosphooligosaccharide--protein glycosyltransferase subunit 3)
